GO term: insulin receptor substrate binding
Species: Homo sapiens
Database: Gene Ontology annotations
Description: Binding to an insulin receptor substrate (IRS) protein, an adaptor protein that bind to the transphosphorylated insulin and insulin-like growth factor receptors, are themselves phosphorylated and in turn recruit SH2 domain-containing signaling molecules to form a productive signaling complex.
Identifier: GO:0043560
Synonyms: insulin receptor substrate [protein] binding; IRS [protein] binding; IRS binding
Parent terms: is a protein binding
Aspect: molecular function
Evidence codes: IDA direct assay; IEA electronic annotation; IPI physical interaction; ISS sequence or structural similarity

Genes annotated directly (5):
- PRKCD (protein kinase C delta): enables, ISS; IEA
- INSR (insulin receptor): enables, IPI with IRS1 PMID:7493946; IPI with IRS1 PMID:7537849; IPI with IRS1 PMID:7559478; IEA
- IGF1R (insulin like growth factor 1 receptor): enables, IPI with IRS1 PMID:7541045; IEA
- PRKCZ (protein kinase C zeta): enables, IDA PMID:15069075
- GRB2 (growth factor receptor bound protein 2): enables, IPI with IRS1 PMID:8388384

Genes annotated directly: enables, IEA (8):
- INSRR (insulin receptor related receptor)
- JAK2 (Janus kinase 2)
- LONP1 (lon peptidase 1, mitochondrial)
- NUCLEOLIN (nucleolin multifunctional protein)
- PIK3CA (phosphatidylinositol-4,5-bisphosphate 3-kinase catalytic subunit alpha)
- PIK3CB (phosphatidylinositol-4,5-bisphosphate 3-kinase catalytic subunit beta)
- PIK3R1 (phosphoinositide-3-kinase regulatory subunit 1)
- ZNF592 (zinc finger protein 592)
